Gene set: PHF8
Organism: Homo sapiens
Source: Harmonizome dataset ENCODE Transcription Factor Targets (part 3 of 4)
Set type: transcription factor
Association: target gene-transcription factor associations by binding of transcription factor near transcription start site of gene
Measurement: transcription factor DNA-binding by ChIP-seq
PHD finger protein 8. The protein encoded by this gene is a histone lysine demethylase that preferentially acts on histones in the monomethyl or dimethyl states. The encoded protein requires Fe(2+) ion, 2-oxoglutarate, and oxygen for its catalytic activity. Defects in this gene are a cause of mental retardation syndromic X-linked Siderius type (MRXSSD). Four transcript variants encoding different isoforms have been found for this gene. [provided by RefSeq, May 2010] (NCBI Entrez Gene Database, 23133)
Link: http://www.ncbi.nlm.nih.gov/gene/23133

Genes, continued:
RNF114 C2orf15 ECI2 HBS1L MIR4645 COL9A3 GIMAP8 MIR449C ADCY3 NTM ACKR5 NUDT9 PCYOX1L KCNJ4 ITGA11 ALKBH2 MIR2861 GMIP COMMD1 ARAP3 CNEP1R1 MIR301B MICALL2 EN2 GBX1
FAM221B DLGAP5 AP3S2 PTP4A1 HSBP1 ATL3 LOC375196 INPP5B C5orf22 IVD HBD EBNA1BP2 LOC728752 HAND1 BAG3 LRP11 MYL5 H2AC18 NANS DMAC2L MYH10 LOC145474 CLN5 MOB2 FAAH2
PELI2 DARS1 LCMT1 AGFG2 ATF4 C11orf24 NUDT15 CEP170B PLXNB3 MIR1538 CRELD2 ATP5PO C6orf52 FCF1 CST3 PRICKLE4 CNOT3 RALGPS1 B9D1 MRPL57 LOC100507462 IFT52 HOXB6 LYPD6 GPR148
CLDN19 HELLS ALDH16A1 GNL3 LPCAT2 FAM161B PSMA3 HECTD1 DNMT3A CD38 DRC10 RIT1 PHAF1 CLDN12 LPAR2 NEURL4 COPZ1 FKBP9 CCDC175 GABPA CHD4 HNRNPC MYOM1 CEP152 AMHR2
BCL3 NUCB2 GJB6 AIRIM COL4A5 FOXG1 ENO3 PRRT1 GLUD1 CGGBP1 MIR182 RAB5C MCMDC2 PHPT1 PTK2 CAMSAP3 H4C8 ARV1 CFAP61 IFT74 DLL3 LOC100130700 PAX4 CNIH1 MIR933
CHGB LOC100128531 ENTREP2 MDGA2 DCAF4L2 ID1 DNAH3 MIR4297 MRPL9 CPE CLP1 MCMBP GSPT1 LMTK3 CNTNAP5 DUSP9 DLST OAS3 LOC100506990 NECTIN3-AS1 SHISAL2B C17orf75 DZANK1 LIPT1 NPHS1
FAM120B MTMR1 GLO1 HPRT1 PYCR3 LINC00273 ARHGEF26 LSM14A ADARB1 OPN3 NUDCD3 POPDC1-AS1 LYN CREBBP BTC EPHB4 ENKUR MAPRE3 IKZF2 ALPI ATG4D AQP10 DOHH LOC728819 CFAP100
FCHO1 MTMR3 IL1B PARP16 NFKBID NUMBL PIGC MOB3A MIR4674 COX20 CCDC8 CTSZ IPO13 ACTL6A AGBL3 ANKRD33B NAB1 BLM RAB11FIP3 POLR3K FPGT LLGL2 ABRACL BRD9 ASF1A
DRG1 OLFML3 HIKESHI PINK1 LOC154761 GID4 INHBE POP5 CTNNBIP1 DISP1 RALGDS PUS7 GRAMD1A RC3H2 CTCF MIR4716 DYNLT1 DCLRE1B PPME1 ARIH2OS LRRC8A PITHD1 BCL11B DDX55 NCOA2
CHST8 PRTFDC1 DNAJC9 AIMP2 FZD9 CNKSR3 CAMK4 LPCAT4 CYBRD1 ONECUT1 ACSS3 KLHL7 IL17D IZUMO2 LOC100507194 NME4 DSG2 PPP1R36 HAUS8 CIRBP INA MGAT5B KIF1C CCDC59 CCDC107
DPY19L2P3 PLEKHG6 NEO1 LACC1 LOC148696 PIGU QTMAN MICU3 EPOP ARL5C CKS2 P2RX1 RHPN2 DHX34 LY75 PRICKLE3 MCF2L-AS1 MAP3K12 MKLN1 ELMO3 GYG1 MRPS22 MED14 LOC100131289 ANKAR
FZD2 ARAP1 HDAC3 PARN GPR160 PRKCB NMD3 BTBD17 CH25H RANBP10 PFAS POMZP3 LOC145783 BCL2L2 PIBF1 PNKD ATPAF2 NECTIN3 PIM1 NT5C3B DNAJB12 GPATCH2 PIGO HCFC1R1 MRPL16
PPIF FLJ36777 DDB1 EIF3H LRIG1 ACADS DAB2 CAB39L CPLX3 HOXC11 MAX PTGDS ATP2A2 MIR21 DDI2 GAREM1 EPS8 IFI27L1 MECOM VMA22 DNER GAPDH MAN1A2 B3GAT3 C11orf58
RAB1B LSM5 MIR4792 PLXNA3 NECTIN1 MIR130A MALL REXO1 OSBP RABEPK PIMREG RAB42 HID1 PITPNM2 NR2F6 NUDT3 DNAH8 DIP2A PNRC2 PDS5A FREM1 PRKCSH CDKN2B IVNS1ABP DIPK2A
GLT1D1 IL11 LNX1 PARD3B C2CD4B C14orf39 C10orf71 CYB561A3 HEG1 MIR1208 FAM86DP BMF DHRS13 NKAPD1 PGM1 EVC DDX42 NFXL1 PACRG FNBP4 NPLOC4 ZNF22-AS1 EZR CD226 CALM1
KYAT1 CDT1 RFESD HELT NUP214 PDE8B RAB3B DPYSL3 BRSK1 NRXN1 METTL18 COX17 PLRG1 CCNB2 PPP1R7 PSRC1 KDF1 CHORDC1 GPHRB NCAPD2 CADM2 INO80B-WBP1 SLX9 EPHB2 PIK3CG
COPRS EIF2B3 PCDH18 RDH11 GK5 CNIH3 OLFM4 HSD11B2 RMI2 LOC113230 CYTH4 RASD1 LGR5 ASS1 ADIPOQ ARHGAP29 CARD9 BMAL1 ATP6AP1 ALG2 GRID2 MLLT10P1 MVP EIF4EBP1 CPOX
PECR KCTD14 FGF20 NPTN PCGF1 MCHR2 NME6 LRRC41 MIR589 CXCR4 ADAMTS19 ATP4B NPFF PLXND1 LOC100130880 FKBP1B LGR4 PER2 EXTL3 GDI1 LOC100129138 LIN7A CRISPLD2 CPN2 ANAPC1
DNAJA3 B4GALNT1 BLZF1 AMBP MRGBP MYH7 ABI2 APOBEC3F DYDC2 MMP24 OAZ2 KIAA0753 GTF3C5 PTPN5 AIMP1 LMAN2L CD52 AAR2 COX14 SNHG28 LBX2 MED29 EZH2 NOCT CIPC
RABGGTA GRK5 OSTC GNL2 GSTM1 BAP1 NFE2L3 EIF4G3 FADS1 ITCH DEMA1 AHNAK HABP4 CIDEC C12orf42 EIF3J FMNL1 MAT2B LOC100507373 CIAO1 PDXK PDSS1 FARSB BCL7A PEX12
JPH1 MYO5C LHFPL5 DHX33 POLI ALKBH1 CHURC1 ELMOD2 LOC100130093 CYTH3 CNNM2 PAK2 DDX60 ANXA2 CFAP299 PRSS23 FSIP2 MCM5 LYRM2 CDCA7L PTPRD ALG13 LOC339529 LINC00200 IER3IP1
BUB3 CEP170 PCSK4 ARHGAP42 HVCN1 PEX10 APLNR HOXC4 CEMIP FAM171A2 DNAJA2 RETREG3 ADAMTS20 CD99P1 PISD ECM1 COQ2 BHLHE22 AP1S1 KPNA6 PASD1 FAHD2B ALDH2 MAP2K6 ARMC3
KLHL27 CUX2 MAPK8IP3 MMACHC AMIGO1 NXN MARCHF6 GEMIN5 FEV BOLA3 AGBL4 PSMA4 MEOX2 NDUFS6 ARNT MIR4449 FAM177A1 MAPK3 KIF23 RNF103-CHMP3 ATXN10 PDCD11 LOC440700 NKX6-3 MIR3155A
MTPN B4GALNT2 LOC100505622 MOB1A CARS2 BBS10 ANKRD29 DCAKD SLC71A1 RAD51B BRI3 ITGA5 MOCOS NCOR2 CBARP LRRFIP1 IFRD2 OSGIN1 LOC283922 MNS1 NOTCH2NLA GLRX5 LRCH1 CALCOCO1 GUF1
KIF27 HESX1 NAXD DNAH10 CUL7 CAB39 CALHM2 KIAA0319L MAMSTR GDF6 RGS19 ELOVL2 ACER3 YJU2B ATG4C CLPS PARP3 DOCK6 RAB39B CSKMT EZH1 DNAJC8 GUSBP1 EXD2 MAN1A1
MIR636 LDHA RASSF6 CBFB PRORP PIGL HPGD IFT27 PSME3IP1 FOXO3 DGAT2 RASEF ACAP1 DOCK11 MLPH KPNB1 HOMER2 BBS7 ARMCX5 CEP19 CDCP2 FNDC1 C6orf89 CSTF3 HAND2-AS1
KIF21B PWWP2B PCDHGB7 FBXL4 MRPL3 CHKA PDSS2 LIMD1 C19orf47 ALDH1L2 NTNG1 GARS1 CPNE7 METTL15 DYRK2 PIK3R5 LAMTOR4 DGKG DCAF12 ARF1 RALGPS2 KLF13 HAPLN1 NASP ANKRD50
MIR4435-1 PGD GNG4 ATP10A MRPL13 GALNT5 RNF13 TMEM277P CCNI ESPNL ELK3 PIP4K2C MESP2 HSD17B14 RTRAF MTRNR2L1 APPBP2 EPHX3 PXMP4 RAMAC SINHCAF FHIP1A ADAMTS7 MIR486-1 LRRC36
ABCF3 MYOM3 HIC1 ERICH6B COPS5 MIR4757 CNMD IQSEC1 ARID5A EED MOGAT1 GRPEL2 KCNK6 PUS7L LOC284023 COPB1 GTF3A PIGG EPCAM EXO1 PNO1 MDH1 IGFBP2 IGFBPL1 ALX4
ALG3 GABRB1 LMBRD1 IRF7 PDCD6IP LIAS CTU1 MSTO1 C17orf107 RAP2C ADPRH DGKQ GPX7 KHSRP PRPSAP1 LINC03033 PLEKHA6 ANKRD10 NSMCE1 NFASC RAB10 KIF3C CYP2J2 PPP1R3C MIR4711
GDAP1L1 RNF144B GATAD2A DCUN1D2 FRRS1L EML3 HBBP1 BUB1 ACOT7 NSUN6 MIR223 PGPEP1 FAM133B PLBD2 PPP2R2A CEP72 BCKDHB QPCTL CDS2 PELO DBR1 AFF4 VIRMA ECH1 RETREG2
ADAT1 APBB1IP CAP1 KHDC4 PLPP6 LOC644961 BCDIN3D INO80C POLR2J MYO15B MRPL18 HIGD2B RAB12 KIAA1671 C1orf220 RHPN1 BABAM2 GON4L MLLT1 ARHGEF17 CCDC134 ACTC1 H2BC6 KLF6 GCH1
CSRP1 ASL RBFOX1 RBM42 NT5E LOC100289561 BRIX1 C2orf68 RNF19A DNAJB14 CLTB NAP1L2 DGCR2 HTRA4 ABO GNPTG N4BP2L2 TSLIG3A G0S2 PRR14 DPP7 PPP1R42 FAM9B FOXK1 CFDP1
COL7A1 LCMT2 PRSS30P CRMP1 NVL FAM156A PLAGL2 LINGO1 PROSER3 PSD4 PTPRZ1 COXFA4L3 NOL3 ABHD14A RGS6 DLEC1 RNF113B AQP5 GPR27 PTPN12 PHF21A CCDC110 PLXNA2 GPBP1L1 INVS
MIR1224 NAE1 DOLPP1 EEF1E1-BLOC1S5 A4GALT ASAH2B FBXW7 ACTR1A NDUFC1 FAM32A CCDC170 LOC100288974 DEFB133 EHBP1L1 BDP1 DACH2 MRPS21 MAML2 PGS1 BRD4 PHLDA3 ABHD17B AFMID GMPPA CBLL1
PPP2R3C CAPZB KDM6B MTIF3 CEP126 C19orf53 MEGF10 PARK7 POLR3C BRD7 C1QTNF6 COQ9 PPP2R5C FBXO2 BRAF LRRC73 ELK1 KIF18A HAUS3 MIRLET7E DSG4 NEU3 EMC1 ACOT1 PLVAP
PHF11 N4BP1 MRPL39 CACNA1C FGFR3 PLEKHB1 FAM120A2P FAM221A COLEC12 CYTH2 FGF4 LNPEP DNAJC3 FRS3 CCSAP CHMP4C RFX1 ALPL LINC00028 FGF19 ADAMTS5 FGF21 ILRUN ALDH3B1 MLKL
ANGPTL4 BFAR LOC100129083 GPRC5C APOL2 HINT2 MPLKIP CAV2 MCM3AP-AS1 NEURL1B L3MBTL4 LRRC24 MALT1 FAM13B NAAA ACVR2A GCLM CNPPD1 DSCC1 PPAN-P2RY11 ACSM3 DNA2 ALKAL1 DCUN1D3 DEDD
PRMT6 BEX5 KLHDC4 RAB11A DRAXIN GLI1 IFT122 NRBP1 HIF1A EHD3 GAS6 MIOS NFU1 PTPN4 PLCB2 MEF2A GBF1 DDX19A NDRG2 PDGFRA ALDH5A1 MIR4476 TMEM267 MTX2 DOCK5
HMGCLL1 C19orf81 LIN7B CIMIP5 CABCOCO1 CLPTM1 MCM8 ARMC1 PIM3 IL9R NUP58 SPINDOC C19orf12 DUSP29 MID2 COG6 PPP1R1B MORC4 PEAK3 FBXL14 C1orf116 CYP2A13 PRADC1 FTSJ1 ANKHD1-EIF4EBP3
ASTN1 BCCIP H2BC8 LOC100130899 BBS2 BUD31 AMIGO2 GABRB3 BAIAP2L1 PSMD14 LINC02908 COG3 RIC8B DNAJB1 DPH6 CCAR2 MIR1286 PIM2 DPY19L4 IFRD1 CDKN1B GUSBP11 BCAS2 ADAT3 OSGEP
PTCH2 E2F8 PHLDA1 BCL6 ATP1A1-AS1 MISO1 ACTR2 NPAS2 PDCD2L AKAP17A PHKG2 EPHB1 PRKAA1 NOSIP APEH MYL12A TSLIG3C EVA1C LOC407835 LPIN3 EGLN3 MLEC RIPK2 CYCS NUBP1
RARRES1 NRIP3 NUDT17 GAGE2E M6PR BRAP ELMOD1 DYNC1I2 RAF1 ARRDC2 HNRNPH2 PDIA3 REEP6 LOC284648 NRXN2 GSN CNN3 HNF1B NECAB2 MIR4740 PPIE HAUS4 L1TD1 ATXN7L3 PFKFB4
C14orf119 PRLHR PLCG1 COL1A1 NHLH1 RNF181 DUSP22 KLF14 LRRFIP2 DSC3 DUSP16 SPACA9 CENPU ESPN KLF12 ANGPTL2 ELOVL6 RELT RAVER2 CLDND2 PACRGL CSNK1G2 NEK6 MMP15 CHAF1B
ABITRAM PCDHGB4 ARHGAP17 DEF8 LEMD3 DZIP1L FEM1B CLDN7 OR51B5 MFSD1 MRPL22 CRACDL CMC1 CDCA2 RAB11FIP5 CMTM8 PNMT PSMD4 EARS2 LAMC3 EMC8 OTULINL PMPCA DMXL2 NUDT11
BLOC1S1 ARMC5 RAB38 LGMN PM20D2 IRX5 ATRX CACNA2D4 ESRP2 JOSD2 IWS1 SMIM29 NOP10 KPNA2 PRMT2IP MTRR CCDC88B FBXO48 MORN1 IPCEF1 ANKZF1 HS1BP3 KAT6A ICOSLG RERE
CHCHD4 COX18 QRFPR GNAI2 NOL4 KDM6A MSH4 HHIP DNAJB4 ABHD13 CENPK EFR3B CYGB MLX MIR595 HAGH DISP2 DNAJC2 ABHD5 RABL2A NBL1 ITGB5 MECP2 KIF20A ANO2
CARD19 AASDH ARRDC1-AS1 NHP2 CIMIP6 MGARP RGS22 ALG9 NFIL3 CDIPT ACSS2 DHRS1 ERVMER34-1 NTSR1 ERBIN MESTIT1 CYRIB GPD1 NIPA2 PPP1R12B GRHL2 GNAS-AS1 IGHMBP2 INTS6L CRB2
ATF7IP MBIP GNA13 PEX5 LRRIQ1 ANKRD31 DTNB ATOH8 PSKH2 DESI1 FAM110B FBXO3 MIR4489 PRDM10-DT DYNLL1 ARFGAP3 CDADC1 ANAPC2 RHEX CAPZA2 FBXO38 NR3C2 RFTN1 PPM1L COPS6
ALYREF API5 ENAH PLPPR3 PGAM1 ATF7 ATP7B GNA14 ADRM1 HTR6 MAMDC2 ATP8A1 MRPS17 MTHFR NDFIP1 LRRC28 MATCAP2 ORMDL3 PLA2G3 RAPGEF2 PCOLCE2 FLT4 NAP1L3 FRAT2 ZNG1C
BRD3OS FOXRED1 PDXDC2P-NPIPB14P PHAX EFS PPFIA1 BSDC1 ATP6V1F CD33 RMND5A ATXN7L3B GFI1 CDK5 GFRA3 LAPTM5 RBM26 CDC14B CSF3R POP7 MRPL2 PLBD1 MAPK7 CMTM7 RHOD AP2A1
CCDC93 ECE1 MSMP EPHB6 PFN4 ERI2 HSPB6 GTSF1 HLCS RFC5 CYP39A1 LINC00523 IBTK MTMR9LP IQCC LOC730102 EIF3D MSTO2P EPRS1 MTA1 TENT5B MNAT1 COCH PSMB5 DYNC1I1
CEP78 PRRC2C ASNSD1 AFDN EIF3G ARL6 MAP6 RAPH1 MAGI2 DYNLRB1 REST MAF1 MIR330 MIR1469 RHBDL1 NCR3LG1 DAD1 GDF15 FAM89A KDM4A MAT2A IFNGR1 EFNA5 LOC400927 GUCY1A1
PDE4DIP ALX3 CREB3L1 RNASEH1 POLR2F KCTD3 JUNB NR0B1 LOC100506083 HSP90AB1 LETM2 PRECSIT ACOT12 KLHL23 ADAM12 AP4E1 NTRK2 COQ7 DTX2 EP400 DDX3X DLEU1 BBX MCCC1 RBIS
SHLD1 OTUD1 ASCC3 TSLIG3B NSG1 CRHBP DSCR9 KCTD2 PBX1 RHBDD2 MATCAP1 FOXK2 RCN1 NAA16 HJV RBBP8 GSK3B PPP3CC FRMPD4 POMP DDRGK1 AKAP8L PSENEN RBBP5 EXOC2
COX7A2L EPC2 C1orf35 RBBP4 RNF135 BAG5 PSMA1 AKR1B10 DYDC1 HARBI1 PPM1J FBXW2 ARIH1 GCLC POGLUT1 EFHC2 MIR4522 PTCRA ATG12 RAD23B LRRC47 FCSK RBM14-RBM4 CXorf58 CD37
CSMD2 ADRA1A GLDC AHSP CCDC22 LOC100506178 NR5A2 COG8 EIF3I CENPM KDELR3 CHERP ALG11 ADAMTS12 LMTK2 FUZ CACNA1A ADAMTS3 PSMC2 LCK DKK3 POLR2A PCDHGA10 ALKBH7 LRIG2
C1orf50 EFTUD2 LY6G6C ARHGAP11A ARHGAP27 HOXC9 GBA2 CDC42SE2 FOXH1 ACD C6orf120 MPZL2 RFXAP OGFOD3 IFNAR2 PAAF1 MGST1 ERC2 CACTIN-AS1 CD96 NNT NME3 LARGE1 MCC BNIP3
GNAQ AADAT PIGH EML4 LHFPL4 GADD45B ERBB2 EIF4H IL10 RBM23 CDC27 CLTC PLEKHA8 CNTNAP3B PHF12 POC1B-GALNT4 PERM1 NDUFA3 NALF2 MIR3199-1 MOK GJC3 CCDC42 RAD54B PP12613
GLI4 HCCS CHST14 MEAF6 EFCAB10 LOC220729 PBDC1 HLA-L OCIAD1 DUSP11 HMGXB4 PPRC1 DCAF17 IRX2-DT C5orf63 ENTPD3 CAMTA2 CHRNA3 MCF2L2 MYH11 NAP1L1 HDAC2 NUDT10 DIAPH1 ATP9A
NECTIN2 CBL FASTKD3 NEK5 PCGF3 CC2D2B ARL6IP6 PAQR9 EIF6 MIR1205 PRKCA RAB3C PRXL2A AKIP1 CABLES1 POU4F2 PHF10 PHF8 CLMB LSM6 EMC10 ADCK2 ARL13B H4C6 CBX1
DUSP26 HMGN4 COA8 CKAP5 AARS1 FGF14-IT1 REEP4 MITD1 ARL4C RFNG ATP5F1C GPR158 FOXD1 RBP5 GRIN2A FXYD7 RHOA DISC1 NSMAF EOGT FLYWCH2 HMGN5 ERBB4 RING1 GNG3
PRPH RND3 MIR3656 JPT2 EXOSC9 MIR203B LACTB2 CDC40 OSTF1 CRH RAB3GAP1 ATP6V0A2 CTSF PDGFB MESD NHSL2 HDAC8 GADD45GIP1 IRF8 GNG8 PEMT MYO10 MIR3911 PCBP2 TENT5D
OR2B2 CPED1 HTRA3 MFSD6 EPS8L3 CCNA2 ACYP1 CCND1 PKLR ARPC5L MIR145 CCNE1 FERMT1 DGLUCY EIF2AK3 PARD6G CACYBP CASS4 RHBDF1 ESYT2 PRDM6 PEX2 AKAP10 ADD2 COL24A1
DNAH7 FGF13 SLC75A1 RHOC NELFB DSE DTWD1 MIR4784 E2F4 DPYSL4 FZD10 LY6E-DT ARL15 IL10RA ATF5 FBXO44 PHC1 CSAG1 ITGA9 NKIRAS1 GMCL1 ANKRD65 DNAJC30 RNF11 PGC
AK5 GADD45A CSN2 NEU1 CDK4 DSTYK KIAA0040 DHX40 KLHDC7A RHOQ DOP1B MAP3K9 NAF1 MTSS2 FLJ30679 LRRC34 EPS15L1 NSUN5P1 KHDC1 DNAAF8 LY75-CD302 KCTD12 FES RBM28 GPC4
MFSD11 ATP5PD KAT8 NUP155 PSEN2 ASPG MMP14 TLNRD1 FBXL2 EIF4EBP2 HEBP2 MAN2C1 CYB561D2 CIMIP2B TRIR PLPBP COPS2 MASTL BAZ2A ALG6 DBI RHBDD3 CPLANE1 ABL2 BEX2
CCDC69 GTSE1-DT MIR31HG AKT2 EVL HACL2 DNAH11 CLK1 CLIP1 CACNA1B GRAMD2A ADORA2B TEDC2 GIPC2 FMC1 HPD MIR3620 LOC389247 CERS6 CFAP97 CCNT1 ARHGAP21 CCN2 NRBF2 CARF
ZFTA CCND2 EIF4E1B LINC00410 MT1H HNRNPU MRPL30 HEY2 LONRF3 ITPK1-AS1 BUB1B GULP1 RAVER1 PFKP FAM181B PABPN1 ERRFI1 SPRING1 ABHD3 AMACR PPM1G IKZF5 KDELR1 FPGS PSMD7
PCK2 ACIN1 HTRA1 DLL1 CCDC122 MIR1207 LGALS1 MRPS33 DLL4 GALT GOLGB1 EXOC3L4 HIVEP3 CLDN1 MIR4781 PRR12 CNP KCNIP2 MPPED1 NDFIP2 KANK4 LBH QPCT CFL2 MIR663A
PARP4 MIR4683 FTCDNL1 HACD4 ICAM1 MFAP1 PMS2P4 EMC2 MCM6 IP6K1 KCNK15 MIR4523 FGD1 LINC00235 MAZ PAIP2B CNNM4 NIFK KBTBD7 MIR18B ADIRF ADAMTS17 EEF1A2 MIR618 LPAR5
CTNS GSTM2 FAM184A EEF1D ADIPOR2 KCTD20 POU6F2 PAICS AKAP8 CTXN1 FXR2 HSD17B4 ADHFE1 CHTOP COLGALT2 MED13L COPZ2 RAD51L3-RFFL LOC100506207 BUD13 CNOT11 MIR4521 ABHD12 KIF18B RFX2
HEPH RAB4B-EGLN2 LCA5L FAM218A LYRM4 PPP6R3 CERS4 KCNA6 LOC100630923 BOLA3-DT CRYBG2 CYP46A1 PA2G4 IRF6 FGD6 LCN8 CASP8 ACTRT3 DHX9 LSM1 MRPS24 PODXL PAX3 ADCY6 ECE2
NFS1 PAPPA GXYLT2 PIWIL2 MRPS34 NPB AKAP5 EEFSEC RNASE1 FGD2 JMJD4 HPF1 MIR671 CCT6A3P PTGS2 PLEKHF1 ESRP1 ACOT2 KCNG3 PIAS1 RGS5 CRIM1 LOC729609 GPM6B RGS9BP
ESPNP HBG2 HTT-AS PRDX6 GPR20 OR2A14 MAP7D1 ARID3A GALR1 TMT1B PDE3A ODAD1 CRYBA2 HINFP FUT9 PROX1 RFC4 FAM53C BTN3A1 PAQR3 BTBD6 IL18RAP ITGA7 NKX2-8 MATN3
MMP11 PRRG2 AP1S3 RHBDD1 DCTN5 CDK1 PARP6 GBX2 OPTN RIPK4 LYNX1 DDX54 BCL2L13 NUDT16L2P NR2E1 MTURN EPO LINC00612 CDK5RAP1 PHKA1 CABIN1 DLD EGR3 FUT7 ANKRD36BP2
DYNC1LI2 MAPK4 AIM2 MYH14 APOBEC3G NR2C2 DESI2 RASGRF2 GORASP1 SLC71A2 PLD1 GNAL MIR10A CCDC18 FKRP KCNJ3 PRDM12 CELF6 APOL6 CFL1P1 LOC642846 RGS11 NDUFA5 HECTD2 ACTR8
MAGOHB IDH1 NIPSNAP3A LBR BMPR1A PHF14 GINS4 PMM1 GPR3 CCDC106 KLF5 FIGNL1 ITGB1BP1 IARS2 COG1 PTMA MKRN3 DKC1 PTBP1 BPIFB6 PTGFR NPC1 SLC66A1 CDIP1 RAMP1
MIR648 CD302 GTF3C2 HOXC6 PPP1R2 EFNA2 CD8A CC2D1B HSF4 NKD1 RBM43 FHIT C19orf44 MINDY1 FAM133A ADNP POU6F1 PITPNB NEK8 DUS2 DDX49 PELI3 RHOBTB3 DIPK1C DUSP10
MIF4GD FBXO39 COQ5 B3GNT3 RASGRP1 CS FAM111B TRAPPC14 MRPL41 ELL LOC653486 MIR4513 MTX3 PTPRK DTNBP1 H4C1 PSMC5 ANG NELFA HPN NDN MTNAP1 PRCD LOC100506713 REPS1
MAP3K1 OTOP2 AGFG1 CHAT DUSP8 FAM138D FCHSD1 KCNC4 REREP3 TMEM131L MTHFS RAB25 DDO CAMKK2 CTSC HEPN1 DZIP1 PLCD1 NAGK PDK1 MIR661 INSR NUFIP1 CIMIP1 FAM81A
H2BC10 MMRN2 ANK2 MTNR1A PNISR IRAG1-AS1 OTP NPDC1 LINC00339 HNRNPLL G6PC3 EDF1 BICC1 RFT1 C10orf95 KANSL1L ADAM9 SPOUT1 CPSF6 CNTNAP1 EYA3 CALML4 CDC42EP3 GRAMD4 ABHD14B
PIGN GPM6A KRT19 MPP1 GK CKM MMD2 DKK2 ABHD14A-ACY1 MRM1 PCBD2 TOGARAM1 REPS2 PURG AEN CELSR1 MTCH1 ISM1 CFAP221 AP3D1 PCYT1A COX7A2 RAD52 HRCT1 ADCY5
MCM7 ABI3 PC B3GNT4 DIABLO MYLK-AS1 RARB PSMD2 CALCB MASP2 GPR173 FAM20C CDH4 NDUFA6 F10 HGS FADS3 FZD6 GNPNAT1 MATN1 CHP2 MAP4K3 MRPL42 BMP6 DLX4
PAIP2 GHITM CALY RAC2 FSTL1 ATP1A1 RAB11FIP2 GIPR NME1 DACT2 IQCH PACSIN3 LHX4 CXXC1 IRAK4 MIR4727 AMMECR1L MARK3 PYGB DLG1 NRADDP FAM131A PHF13 GLYATL1 KLHL42
CDHR1 QRICH1 NDUFAF4 GLT8D2 GNL3L NUDT8 CDKN2D MAFA NOP56 LRRC4C ERCC1 COL6A5 RALYL MCRIP1 LIN54 IL15 CXorf38 FZD4 GOLGA3 ACE KITLG COMMD3-BMI1 BLOC1S3 CA7 RASSF10
ASB9 PGGHG PLEKHA3 FUT8 ORM2 PIKFYVE JAZF1-AS1 STMP1 DNAJC27 NHSL3 RNF144A CSTB LINC01963 IFT57 AAMP OTX2 APLF ELOVL7 MIR497 LINC00574 APCDD1L NPAS4 H2AC17 RADIL PHB1
MREG IMP4 ARRDC1 ATR PARP8 ADSS1 GTF2E2 ARL8A KDM5B CLASP2 ELAVL1 MIR4289 LINC00111 GDE1 ANKRD40 PYCR2 TENT5A PXYLP1 QSOX2 RASAL2 H2AC20 MYRF KCNN4 PFN2 LAMA4
CRYZL1 CHN2 PMS2 CHPT1 GFOD2 IL22RA2 CCT3 ADAMTS18 OPRM1 PGRMC2 CCDC86 MSH6 RAB20 CDHR4 BCAR3 HNRNPA0 CDK11A C1orf216 CAMSAP1 RNF130 MED1 ATP6V0E1 PKP2 DNAI1 FOXE3
HADH MUM1 EXOSC4 MBNL3 ERV3-1 ALKAL2 PRDM7 GPKOW ATP6V1A POU2F1 ATP6V1G1 RAB9A EIF2AK4 KDM8 RASGRF1 MRAS OTUD5 NOTO DIS3 CCDC102A IGDCC3 ZNF473CR ITM2A CDC123 FBXO24
PLS3 NOXA1 RIC8A DUSP13B MRPS35 RABL2B POLA2 MEIOC PABPC4 DARS2 ACOT13 JAGN1 MRPL38 DOCK9 HRH1 NPTXR PJVK GPR183 DOCK3 MIEF1 MDFI C5orf15 BRD8 ETAA1 CISD3
HOXD9 MYOCD MCRIP2 LPIN1 PNPO MST1P2 RNF125 PNMA8B BMP8A KPNA5 EID3 FBN2 DHRS11 FAM89B CYB5R1 EFCAB12 APOBEC3H INTS11 DENND1C LRTM2 RICTOR NAALADL1 KIAA1586 ACVR1C CEP20
MIR1260B NDUFB5 PROZ ABCD3 CDCP1 PFDN2 CCL28 GALK1 LRRC61 JRKL MRE11 CERS1 CLCN5 CEP57 APOC4-APOC2 WASHC3 BMP2K RAB8B IGSF3 NMT1 FBXW9 HELZ LSM12 EEF2KMT KIAA0232
PKN2 PPP1R35 MARF1 JPH4 LENEP DSN1 GGACT KAT2A HAX1 GID8 HPSE LRRC56 KATNIP CYB5R4 VCF1 MED25 PLA2G4D MDM2 CCDC92 CEBPA RFX4 MIA2 IQGAP2 H1-0 GHDC
CLDN6 LOC256880 RNF115 MIR4453 MIR3154 CLDN10 CASP7 GLP1R ABCC1 C12orf57 ERMP1 PTPRF OSER1 ACHE MARCHF9 NUP107 P2RX5-TAX1BP3 ESYT3 DOCK2 REC8 LINC01565 CYP2S1 NEK10 MIR3124 PIGX
RBM19 PRIM1 EXD1 MLXIPL POLR2E LOC284798 PLIN5 EDN1 MIR600 INPP5K LOC100134368 FASTKD5 HTR1A DDIAS MORC3 NDUFA7 NKX2-6 NHS LINC02860 INPP5J KRTAP10-1 CLDN2 STN1 INSIG2 DYRK3
P4HA3 CCNT2 PPP4R2 EAF2 COL15A1 GFRA2 MIR4734 MIPOL1 COX7B IFTAP GPRIN2 MIR3191 RB1 IL15RA MYCBPAP GOLGA7 PIGZ AP1G1 C19orf33 ATP9B GCC1 EMILIN2 RGL2 GPR68 CLDND1
ICA1L DNAJC25-GNG10 MESP1 EGLN2 MAPK15 CKLF CLBA1 H2AC1 PLEKHA5 CFAP43 ACVR1 EFL1 CCNI2 ERCC5 RAC3 CZIB C4orf36 SACK1E MARCKSL1 LOC100129917 HOXD8 KLF3 LEPROT CARD10 RHAG
AEBP1 KATNAL1 TLCD3B MAGEB2 DEPTOR CARMN LRRIQ3 MORN2 C9orf40 EXO5 ACTA2 MOB4 CASTOR1 MKRN9P CREBZF EPHA4 EXOG PRPF19 ANAPC7 LOC100130992 METTL26 HBE1 MIR381 FAXDC2 PRKCI
CGREF1 PPP1R16B GCAT AP2B1 KIF5B GNB2 CLDN5 SLC66A1LP PUF60 DHRS7 SELENOH KCNMA1 PHLDA2 DCBLD1 RARRES2 NPHP4 NEIL1 SACK1A DUS3L OLFM1 RABGAP1 FBN1 ASMT FBXL9P BEST1
R3HCC1 HSCB BYSL ABCA7 HAS2 GLIS3 EEIG1 CAPN10 ICMT ADCY1 DNAAF1 CD300A PLXNB1 FADS2 PMPCB DTD1 NAGS MRPS5 CNN2 CDK7 CDC73 CHD3 DTX4 H2BC5 COX7C
DCP1B FBLN5 REX1BD NPY5R DYSF BOK-AS1 PSMA3-AS1 DUSP3 HIVEP1 CYSRT1 MACF1 FYN MRPL19 C9orf50 GJB4 B4GALT5 ARF4 DLX3 B4GALNT4 GLIPR1 MYBPHL CDON EGFR TMT1A C18ORF21
DDX3Y DND1 NUMB NCAPD3 MAP7 LRRC57 NFATC4 FIP1L1 HPCAL1 COPS8 KCTD17 PSD3 EXOSC5 PHLPP1 ENTPD3-AS1 CIMAP1B MIR367 COPS4 EPHA2 LYRM7 AP4M1 CASR AAMDC NPRL2 CCDC62
KCNAB2 MIR4441 MAP1B GTF2B NPC2 PODXL2 AGO2 CDKL4 FBLN7 KLLN ALDOA IMPDH2 LOC100506844 POPDC1 B3GAT2 GCOM1 MRFAP1 CISD1 CBX2 GUSB MIR4309 APOL1 CD1D FBXL18 EPHX2
CPNE5 RCOR2 GPR137 FBXL16 PANX2 ANO8 LIN9 CAVIN1 LDAH PPP2R3A ETV6 PMEPA1 METTL25 RBM22 CA2 MOXD1 NPAT FAM241A LRIG3 AFG3L1P KCNH2 ASCC1 CAMKK1 MTR RDH14
INHA BAGE2 GLRA3 RAB4B HPCAL4 IFT88 DCPH1 MZT2B CASP10 RGL3 RBM34 DIAPH2 PIGM PCGF5 KRTAP10-5 GLIPR2 DCHS2 KCTD7 GRK3 HHIPL1 FAM185A GATM FDXACB1 FSTL5 ATP2A1
GPC3 SGF29 FKBP1A PLA2R1 ECD FTSJ3 MGRN1 NECAP1 RBP7 PSMG3 NOTCH3 EYA4 FDXR COX19 PTEN FREM2 HOXB2 BCAS3 ASPHD1 LZIC ORAI3 COL21A1 FLJ13224 COQ3 MIR4741
CAT DHX58 IGFBP4 ASXL2 DCK CNTN4 ARF5 LRRC75B IGSF21 KDM7A KLRG2 CIBAR1 HIGD1A ALOX12P2 LMOD1 CALCRL DLGAP1 RHCG LOC729950 PDGFRB LOC400655 LUC7L3 LGALS8-AS1 PAX2 MAGEC2
CLSTN1 CPT1C PCDHA4 SLC9A3-OT1 RARS1 RAB40C CHKB KCNA7 MEA1 MRPS30 DCTN1 CYFIP2 ATAD2B NXNL2 IL40 QDPR CUL4A CHEK2P2 CTHRC1 PRPSAP2 KATNA1 LINC01600 GAN MKX KCNJ12
PRKAG1 OS9 AGL LINC01011 MTHFD1 IREB2 IZUMO4 C1orf53 ABHD17C PLAG1 KIAA1328 CA13 TMEM121B COQ10A ARFIP1 RIPOR1 NAPEPLD KISS1R ABCA17P HERC6 CTPS2 ADGRF3 H2AX WHRN PLEKHB2
